# positive regulation of growth (GO:0045927)

Organism: Mus musculus
Source: miEAA, GO Annotations indirect mature

microRNAs (49):
- mmu-miR-105
- mmu-miR-124-3p
- mmu-miR-128-3p
- mmu-miR-129-1-3p
- mmu-miR-129-2-3p
- mmu-miR-129-5p
- mmu-miR-136-5p
- mmu-miR-150-5p
- mmu-miR-15a-5p
- mmu-miR-17-5p
- mmu-miR-181a-5p
- mmu-miR-1896
- mmu-miR-1949
- mmu-miR-1960
- mmu-miR-1971
- mmu-miR-1981-5p
- mmu-miR-1983
- mmu-miR-1b-5p
- mmu-miR-291a-3p
- mmu-miR-294-3p
- mmu-miR-295-3p
- mmu-miR-302a-3p
- mmu-miR-302b-3p
- mmu-miR-302d-3p
- mmu-miR-3059-5p
- mmu-miR-3063-3p
- mmu-miR-3064-5p
- mmu-miR-3082-3p
- mmu-miR-3085-3p
- mmu-miR-3102-3p
- mmu-miR-3110-5p
- mmu-miR-324-3p
- mmu-miR-329-3p
- mmu-miR-342-3p
- mmu-miR-362-3p
- mmu-miR-412-3p
- mmu-miR-466f-3p
- mmu-miR-466i-3p
- mmu-miR-466m-3p
- mmu-miR-466o-3p
- mmu-miR-467f
- mmu-miR-5101
- mmu-miR-5125
- mmu-miR-5127
- mmu-miR-541-5p
- mmu-miR-669f-3p
- mmu-miR-686
- mmu-miR-743a-3p
- mmu-miR-743b-3p
